# negative regulation of DNA replication

Organism: Canis lupus familiaris
Source: Gene Ontology annotations
Aspect: biological process
Evidence codes: IEA electronic annotation

Any process that stops, prevents, or reduces the frequency, rate or extent of DNA replication.

Genes annotated directly: involved in, IEA (9):
ATR ENPP7 GMNC GMNN GTPBP4 MCIDAS RAD17 TERF1 WAPL

Further genes annotated to more specific terms (5):
TIPIN, LIG3, TIMELESS, FBXO5, DYNLL1

Identifier: GO:0008156
Synonyms: down regulation of DNA replication; down-regulation of DNA replication; downregulation of DNA replication
Parent terms: is a regulation of DNA replication; is a negative regulation of DNA metabolic process
Regulates: negatively regulates DNA replication
Child terms with annotated genes: negative regulation of DNA-templated DNA replication (6)
